ZBTB25
Homo sapiens, miEAA, NPInter mature

microRNAs (5):
- hsa-miR-32-3p
- hsa-miR-1227-3p
- hsa-miR-183-3p
- hsa-miR-4311
- hsa-miR-365a-3p
